Organism: Homo sapiens
Source: Harmonizome dataset Roadmap Epigenomics Histone Modification Site Profiles
Set type: histone modification site profile
Association: gene-histone modification site profile associations by modification of histone near gene in cell or tissue
Measurement: histone DNA-binding by ChIP-seq

Genes (2161):
DCTN4, CCDC134, DEDD, CD302, ADGRV1, BLZF1, EREG, CHPF, CIART, ACAD10, BTF3, AVPI1, AGTR1, CDH10, CLEC2L, DMAP1, CETN2, ABCD4, ESRRA, ATG10, C1RL, ADRA2A, FAM227B, EPCAM, BRMS1L,
ATP6AP2, ACBD3, DOCK6, C14orf132, CELF5, AHSA2P, CLCN7, CSDC2, EML2, BORCS7, DANCR, ACBD5, BCAN, ADGRB3, DOCK9, ADGRG6, CMYA5, DDX54, ANKRD13C, TENT5A, CRIPT, AOX1, BROX, DNAH11, DCLK1,
ARFGEF2, CHCHD6, CWC27, EN2, AK7, CCDC170, WASHC2A, DACT3, ARHGEF3, CPLX3, FAM27C, CCDC22, HAPSTR1, CORO2B, EMC3, COX17, BTBD17, ALPP, CLK4, AASS, ABCC3, ARMCX5-GPRASP2, ELMO3, FAM216A, EMID1,
COPB1, DZANK1, EGR1, ALDH2, CMPK1, DUSP26, COQ4, DTX3L, STUM, ARPC3, ETNK2, TENT5C, CINP, FAM86B1, AGAP11, COPS2, ALDOC, CEBPG, CAMSAP1, AP1G1, FAM171B, EFL1, DTL, DENND6B, DZIP3,
CEP19, CALR3, EMC1, ALG6, BET1, FAH, ENPP4, COXFA4L3, CGN, DOC2B, COL6A2, FAM174B, COPB2, CENPC, C1GALT1C1, DGKD, CYB561, CCDC160, CZIB, CGRRF1, ARHGDIG, CMSS1, CDK7, CLPSL2, DUSP3,
BTRC, CNOT6, DUS2, CBX3, ATP1B3, ADORA2A-AS1, ANKRD16, CDKAL1, CCDC178, ERAL1, ANKRD31, ARPC1A, APCDD1L, APEX1, PHAF1, ABHD17B, BMP8A, BTBD8, ABHD13, EDRF1, ALKBH3, CPA1, DNAAF19, C18ORF21, ALKAL1,
AQR, CPPED1, FAM13B, BNC2, CNEP1R1, DYM, CMTM4, EML4, DAPK2, CA3, CENPV, ATP5PO, ELP5, CIB1, FAM222B, FAAH, ADAMTSL1, ENGASE, ANKRD6, CEP290, ADRA1B, DIAPH3, DNAJC16, BCKDHA, ADCK1,
ACTC1, CDC23, BTD, BAP1, AP1AR, CSTF2, CHMP2B, DNAJC1, ATP7A, FAM218A, BCS1L, COX20, CDC7, AMBP, C2CD4C, ADNP, CNTFR, CHRAC1, DNAH10, AIFM3, ABHD2, CASKIN2, ATP5PB, ACTL6A, CASD1,
ASB13, ATP6V0D1, FAM171A1, EEF1G, DIDO1, CHST9, CENPK, DTWD2, AHI1, CFAP263, FBLL1, CHM, ALKBH1, SLIRP-OT1, RETREG1, FAXC, MINDY3, CCSER2, ERI3, CKMT2, ADD1, ASTE1, EEF1D, CLPB, ASAP1,
BUD31, ANKHD1-EIF4EBP3, COL4A4, AFG3L1P, CITED2, ERCC6L2, CREBL2, CD55, DEPDC5, ABHD5, FAM201A, ALG10B, ANGPTL4, DCTD, ALKBH8, CHLSN, ETFDH, DPP7, CFAP68, ACER3, CDC14A, ADH5, TLCD3B, DLEU7, B3GNT3,
TENT5B, CDKL5, ARF1, VPS35L, DHX35, ENTPD3, ARPC4, ADAM9, FAM120A2P, ABLIM3, BPNT1, EZH1, BMP6, LINC03042, ANO5, CAPZA1, ACTA2, EDN2, FAM135A, EIF5A2, CHRM1, CFAP184, LIAT1, CCDC97, CTBS,
EIF3L, ACOT9, C4orf36, HYCC2, FAM133B, COMMD10, ELP2, FSAF1, EDA, AFAP1L1, NKAPD1, BOD1L1, FHIP1A, PRXL2B, DLX1, PGGHG, ANKRA2, RLIG1, ATG5, CDK13, FAM78B, DCDC1, ACVRL1, ERCC6L, CD164,
C8orf33, FAM120C, BCAS3, EIF4E2, FAM114A2, DNAJC10, CEP44, ASCC3, CNOT11, AAAS, TSLIG3C, AHCTF1, DHX38, FAM131C, PSME3IP1, CDC42SE2, EMILIN2, ACAT1, DUSP18, FHIP1B, ABT1, CFAP300, BEAN1, CCDC83, ACAD9,
CAND1, FANCI, BAHD1, ALG3, DNM3OS, DOCK7, BBS5, INSYN2A, ASH2L, LINC02249, CENATAC, CRELD1, ACSF2, CDH11, C2orf69, ANAPC13, EIF3K, ECHDC1, ARL1, BCAS4, ELAC2, DACH2, ABAT, DYNC2LI1, RTL10,
FBH1, AUP1, EGR4, ANKK1, BEND6, CTU2, CLN5, CENPO, DFFB, DNM3, AUH, ATP9B, ARRDC2, CFAP44, COX5A, EPC2, CEP89, CHAC1, FAM13C, ALDH4A1, BSN, ERMAP, ASPSCR1, BMI1, FERRY3,
ATF7, CCDC121, CA5B, DUSP16, ATP5F1C, DCAKD, SHISAL2A, CDC26, BTN3A2, ALDH1A2, ACO1, BOLA3, EIF4G3, EPHX2, CXCL2, FAR1, EMB, DUSP10, EXOSC9, FAM32A, ADPRS, CLSTN1, DTWD1, INTS13, BLOC1S3,
DAAM2, DCTN6, DONSON, ERO1B, CCDC180, CCNT1, CSGALNACT2, ANO10, SELENOI, ADISSP, ADRB2, DLL1, EPSTI1, MIMS1, EMX2, CHRDL1, ESAM, CIAPIN1, C11orf58, AKAP9, C1orf94, FBXL2, CCDC102A, CNOT6L, CCDC163,
BMP2, ACAA2, COPG1, CCDC32, GRK3, CHST14, ATAD3B, CDK2, DBNL, ATF1, ALDH3A2, CFAP74, CXCL6, DEPDC4, CENPQ, CCS, CRADD, AAK1, LTAP1, EIF3F, ARHGAP31, CABP5, ANKRD35, ART5, CNKSR2,
ENPP1, CPSF2, C14orf93, CCDC13, EXTL1, ASB16-AS1, CARF, DACT1, ARFGEF3, CLTC, ASTN2, CIPC, CLSTN2, AKT1, ADAMTS14, CHGB, CPED1, ARPIN, EBF4, DHRS4L1, EDN1, BAG1, MINDY4, FAM151B, COL25A1,
ACOT1, DCP1B, DNAJB5, ADAT2, ANKDD1A, CUTC, DNAJC30, CCDC181, JHY, EEF1A1, EPHX4, TRMO, CD38, ACOX1, CDK8, ADSL, CBFB, ADA, CD93, CELF6, SPRING1, ENTPD4, BCAP29, SHLD2, CHST3,
FAM120B, FAM3A, COL18A1, BMP3, COL21A1, CTBP1, DEPDC7, APOC3, FIRRM, ERCC3, AP1S2, BBS1, ERICH6, ATG9A, CHDH, C19orf25, CHCHD4, ERBB3, APBA1, DHX30, DDX21, C19orf73, COG1, ANKIB1, ARID4A,
DSEL, ATP11A, CFAP95, ADCK5, CRISPLD1, ATRAID, CCNJL, DHRS4, MISO1, ANKRD18DP, CCT7, BHLHE40, EID3, CENPA, FAM161B, RIGI, AZI2, FAM168B, VSIR, TAFA4, CNTN5, FAM110C, ENDOV, CLU, DNAJC24,
CAP1, AOPEP, CKAP2L, C11orf24, DBX2, ECH1, DHX29, CLIP4, EIF2A, DPY19L2P4, AP5M1, ALDH1B1, ARB2A, CACNA1H, DTD1, CFAP144, ANAPC1, CMPK2, ACAD8, CCT6B, CHRNB1, RAB5IF, BLM, ASXL3, BAIAP2L1,
CADM4, ABO, AGTPBP1, ARHGAP21, CDKN3, CALCOCO1, ZNG1C, CLPX, EMC10, AGO4, EMC7, C5orf22, FAM47E, CACNA2D1, ATP6V1H, DENND5A, BIK, C6orf52, DCAF16, ARAP2, CDC25A, CD8A, CEP162, FBXL14, ACSL1,
HDIP1, CFAP119, DPYD, FAM174A, DEUP1, DYNC2H1, CHCHD1, COQ8B, CAB39L, BUB1B, CCNB2, ATG14, FBLN2, CDC6, CHST8, CCDC15, C5orf58, ARID3B, DNA2, AGPAT3, AQP3, CREB1, EIF4H, BRD8, ALS2,
DSN1, C11orf65, ACOT13, ERICH5, CORO1A, ATF7IP2, AGPAT5, CHST13, CISD2, CFAP47, CFAP57, CCDC167, EIF2B1, ERC1, ANKRD30BL, ACSL3, COQ9, ATXN7L1, CXCR4, EOLA1, EAF2, EXOSC3, CCDC28A, BABAM2, AHSA1,
APOO, ESR2, ANKRD36B, CTSO, ANGPTL6, ANKS1B, EML5, DYNC1LI1, ELOF1, DMXL1, FAHD2B, DDX24, DERL1, MCRIP1, BTN3A1, DDX42, CASC3, BMP7, C6orf118, CSNK1G1, EFNB3, CCDC28B, CCZ1B, CAPS2, ARHGEF7,
FBRSL1, ABCC1, CARD10, EYA4, EXPH5, DCPS, EFCAB13, C5orf52, CS, CNNM3, ARNT2, CACNA1A, CLSPN, ERP29, AP4B1, XTBD1, FAM167A, CCNB1IP1, RMC1, BIRC3, AGO1, BCKDHB, CSTF1, ANK2, DTX2,
COQ3, DNER, CABCOCO1, CCDC43, DAGLA, CYP7B1, DNAJC13, EGFEM1P, CAMK1, CTNNBIP1, CCDC157, ATOSB, ATP6V1D, AP3B2, CA13, DPY19L2, ALAS1, DDI2, RTRAF, CTDSPL, C11orf71, ARL2-SNX15, CENPT, CCDC68, ANKRD39,
ANKRD17, ARHGAP5, DLG5, BICC1, DGCR6, FAM78A, APOB, ABCC5, CHST6, AACS, BTBD10, BMS1, ARHGAP1, CERS4, CKAP5, ALDH9A1, ANLN, C1orf56, CTR9, DNASE1L1, ALG2, BRINP2, TERB1, CCDC174, FBXL17,
EXOC2, ABCG2, CYTH1, CKLF-CMTM1, DNAH14, CHRNA7, BEND5, BDNF-AS, EIF2S2, DTNB, ARL2BP, EXOSC10, ARK2N, B3GALNT2, CMIP, TSLIG3A, DBF4, AP1B1, CYB5A, CCDC138, CIAO2B, BBOF1, DUSP2, DISC1, DYNLRB1,
EMC2, FAM120A, RADX, ADARB1, GPAT4, DEF8, DPCD, CGREF1, LINC02872, FBL, BUD13, DDX6, CCT5, CFAP43, BIRC5, EIF4A3, FAM110A, CAMK4, CYB5D2, CSGALNACT1, AIMP2, DHDDS, ACO2, EXO5, SLX9,
DDX55, BOLL, C6orf120, DNAJC18, DAD1, ACAD11, ATP8B3, AVPR1B, B4GALNT3, FAM3C, AAMP, ATP2A3, AMIGO3, ENDOG, PAK6-AS1, DYRK3, EVA1C, AARD, FAM86C1P, FAM47E-STBD1, CILP2, DET1, ERI2, SPINDOC, ARMC9,
DLK1, ATP5MC1, CNTN1, EMD, DNAL1, AMDHD2, EXOSC2, ACOT12, SPMIP4, EPB41L5, ETNPPL, SACK1F, PCOTH, C14orf119, PRXL2C, ATP1B2, BMPR1A, EEPD1, CALHM2, DMAC2, EGFLAM, GPAT3, CCDC184, DNASE1L2, POU2AF3,
CEP164, CBL, EPRS1, ELP3, ADAM15, C11orf21, UTP25, PIERCE1, EIF4ENIF1, FARS2, EI24, FBXL5, CEP350, AMIGO2, CDCP1, ATRN, FAM111B, ADPRM, DCHS2, CACNA1D, CNOT1, FAM117B, CRMP1, CLTA, CACHD1,
ADAMTSL4, ARRDC1, DNMBP, COL23A1, CEP78, CAMK2B, CABIN1, ATP8B1, COMMD2, BTBD6, EPHA6, COL4A1, ELMO2, CYRIB, BARX2, ASB7, DRC7, COMMD8, ARRB1, FADS6, AKR1E2, CEP131, CDKN2D, AKAP13, ATG4A,
COA4, ALKBH4, ABCE1, CERS5, EFHD1, CDCA5, CNOT4, FBXO17, CMC1, DCST2, DCAF12, FBXO15, VPS50, ETV5, CPAP, DNAAF4-CCPG1, DHX36, ERP44, B3GNT2, CFAP206, BBS9, DISP2, DOK6, COBLL1, CYCS,
CPQ, CHD6, BRIP1, ATPAF1, ARMC6, CPOX, AMZ2P1, CEP152, CLVS2, AREL1, EIF2B3, AK2, BPGM, CYP2J2, DUSP23, CDC5L, ARHGAP44, DRC2, CIBAR1, AKAP10, CACNA1C, C1orf53, APMAP, CWC15, EXOC5,
DNPEP, ARL15, CCDC7, DCPH1, CDKL3, CLGN, AASDH, OTULINL, ALG14, ARHGAP26, CCZ1, ADCYAP1, ANKRD37, DIXDC1, ERLIN1, CD24, FAT4, FAAP20, CKS2, AFF2, AKTIP, PHETA1, CRIM1, ASB1, COL15A1,
CELSR2, STMP1, ASIC1, CHAC2, FBLN5, B3GAT3, AAR2, DNAH6, CRYL1, COL9A3, ELMOD3, ADAMTS12, ABCB4, ARG2, CDC42SE1, CDK19, CDKN2B, ATOX1, EPS15L1, BRK1, COX15, DCAF6, C8orf74, AMN1, CD274,
ABHD6, B3GAT1, DDHD2, ACADM, CHMP1B, DKFZP434A062, DCAF7, ABTB2, CRK, ADRA1D, PEX39, ARL4A, AMMECR1L, CCDC159, ETFA, CLEC3B, DOCK4, CD99L2, MOSMO, COA5, AIFM1, ASAH2B, MAIP1, CDK5RAP1, CEP170,
KNL1, TIMM29, ENPP5, DOC2A, ADCK2, DGCR6L, DDX52, ATG7, EFTUD2, COMMD6, ATRNL1, CAPN5, C1QTNF4, CENPW, ARAP1, DCLRE1B, AFF4, CSPG4, CASC2, EIF2D, ABLIM2, ATR, BRCA1, CKAP4, ACHE,
CHD2, BMS1P4, ABCB10, DROSHA, ATP2A2, FANCA, BMAL2, COX7A2, CAT, FAM181B, BRAP, CCNE1, BAG4, CNTLN, DHRS7B, MTNAP1, INTS15, ATP6V0A2, DUSP7, AGBL4, C2CD5, C19orf44, CCDC137, DCP2, C3orf62,
EML1, B3GALNT1, C8orf76, CEP126, DSG2, CUL1, ASH1L, FBLN7, MRNIP, ATP6V0E1, DHX40, EMP1, ZNF22-AS1, CCDC126, CRLS1, DDB1, DZIP1L, CYP2U1, CWF19L2, DDB2, DAGLB, DOCK8, CYB5R2, CCDC63, ACER2,
EPB41L4A, CSNK1D, WASHC3, DDX60, FBXO2, BIRC2, BANF1, PGCKA1, DUOX1, CDCA4, CMTM8, EIF2B5, CTNNA2, AGK, DLGAP1, AP5S1, CPT1A, CTSC, FAIM2, BBS2, ALKBH5, C1QBP, CPLX1, AIF1L, FBF1,
CDAN1, SACK1B, ACTR6, TENT5D, FANCL, ARHGAP11A, ZBED11, DDX60L, DCAF15, EMSY, AFMID, ARID5B, EBP, ALYREF, CLBA1, CST6, EPHA3, DUSP19, ALOX5, CSNK2A2, RAMAC, FBXO22, ENTPD7, NAXD, ANKRD45,
CADPS2, C2orf42, DUS4L, ADK, BDP1, ALDH5A1, EPPK1, FAM204A, ADIPOR2, BPTF, CLDN1, AP3M1, ERRFI1, CXADR, DDX41, BLOC1S5-TXNDC5, DOCK11, CHN2, CIRSR, CPD, CCDC14, BNC1, CRBN, CFAP20DC, FBXL21P,
EPM2AIP1, CCKBR, ECT2L, COPS7A, BLOC1S6, CHD9, C12orf43, ARPIN-AP3S2, ETV7, DGUOK, FMC1, AGBL3, DCK, EIF3B, ERCC6, ATP1A1-AS1, CCDC169, ELOVL3, CLASP1, EOGT, EFCC1, AFG3L2, CRYBA2, C1GALT1, AKIP1,
CRACR2A, TMEM267, COMT, CR2, E2F6, ABCG4, CD4, EPC1, ESRP2, CERKL, ARPC4-TTLL3, DNAJA1, DSTN, CEP68, CTC1, DYDC1, DNM1P46, ANKRD36, FAM229B, CFAP299, ABCA3, ALDH1A3, CCPG1, ENDOD1, CSRP2,
CYLD, DARS1, DNAJC17, ARRDC1-AS1, EXO1, CFAP69, CENPE, DYRK1A, DDX19B, ATAD1, CGGBP1, ATP11B, CCNQ, ACACA, PIMREG, CDC42BPB, ANO4, AUNIP, APLF, EIF4EBP3, DNAAF9, CHMP1A, CCDC3, CLHC1, AMER1,
CAPN15, COG8, CCBE1, ADAM17, COL12A1, ALX1, AKAP7, E2F2, ARMC2, EPG5, CTTN, EFCAB12, FBXL3, CPNE2, APBB1, BIN3, IFT38, ELAVL2, BCCIP, CENPH, VCF2, EBAG9, BBS10, CHGA, BSN-DT,
EFCAB6, ATP5PD, FAM149B1, ASPM, CENPP, CREB3, ANAPC10, COIL, ADGRA3, CNTNAP3B, CCDC39, INAVA, FAM241B, GOLM2, ERLEC1, CREG1, EFS, FBXL18, FAM86DP, ATG16L2, ARHGAP42, NDUFAF8, ARF3, CACNB4, CFAP418,
FAM86C2P, APBB3, CD40, ANKLE2, CHAMP1, DHDH, ECI1, DCAF4, AIDA, EEF1B2, CNTN4, C5orf34, CCNL2, CEP135, ARHGEF10, CWF19L1, B9D2, CLCC1, COLCA1, ATL2, ALDOA, ENSA, ANKRD11, CTSL, ANAPC16,
DOK1, DKFZp434L192, COMTD1, CEP70, ARIH2OS, ENTREP2, CHMP4C, ADPGK, CDC123, B4GALNT2, DPY30, CWC22, ASCC2, CIDEA, POPDC1, ADAMTS20, DKK2, CUX1, ABCA5, ENTREP3, CAPRIN2, C4orf46, DUSP5, DIAPH1, CBX6,
ENTPD8, CDH1, ANXA7, AGMAT, PHETA2, ANGEL1, DGKE, BSDC1, ECEL1, ATXN1, ANKRD26, KICS2, ATP9A, CR1, ABCA2, CYB5R1, CNST, ATM, IFTAP, DCAF17, COL11A1, ABHD17C, ERG28, ETAA1, CHEK2,
CMC2, DPY19L4, EAPP, ARL2, DENND1B, EXOC8, CPEB3, ARFIP2, ASB8, CCT6A, C9orf85, DCP1A, CTNS, CYGB, DNTTIP2, ALG8, EFHC1, CES1, CFAP53, CPTP, ALPL, DCUN1D5, CSAD, ACOT4, FAM149A,
COX10, ACADS, AARSD1, DPH3, ABL1, ATP1B1, EIF4B, CTDSPL2, CCDC150, DPH5, ATG4C, MTRFR, RUSF1, DSCC1, DNAJC5, COG2, NALF1, CCDC122, CRIP2, COX18, EEFSEC, FAM53A, CFTR, CHKA, ACTR10,
CC2D1A, CFAP61, BMPER, CCDC82, FASTKD2, ARL3, CFAP90, FAM111A, DGKI, QNG1, CYFIP1, CIMIP6, CRACR2B, BICD1, FAHD2A, CIT, DHX57, DNAJC27, CFAP46, CAMSAP2, DPH6, COA1, EIF1AY, ELP4, CLCN3,
DRC1, CLTCL1, EIF2B4, CDHR5, ABHD12B, APTX, CD2BP2, ECE1, CD74, ANXA5, FBXO25, ATP6V1C1, ARL6IP1, ATP12A, CLNS1A, CDYL2, AFTPH, CCDC74A, ARAP3, CCT6A2P, DESI1, CCDC171, EPHB6, CNNM2, ALDH1L2,
ANKRD29, ZNG1E, EIF3I, EXOSC7, ATXN10, DDX49, ANGPTL2, CCDC136, CHPT1, ZFTA, FAM86FP, CDC42BPG, CLDN11, ARIH2, ETF1, BGN, ASPHD2, C1QTNF1, ACOXL, DDOST, CA2, AIG1, HOATZ, ARMC10, C9orf78,
AURKA, ARHGAP40, DAP3, DCHS1, ELAVL1, CCNT2, ASB3, CXXC4, ACOX2, CCNF, CCDC69, ZNG1A, BICD2, CCDC175, CFAP276, COL8A1, FAIM, AKAP5, CCDC81, ADAMTS7, PRMT2IP, ABCC10, C9orf43, DPY19L3, F3,
PRXL2A, FANCG, ANKRD18B, EFCAB7, CSNK1A1, DBI, CHUK, EXOSC6, CCM2L, ARHGAP24, APOL6, FAM124A, BICDL1, DDX19A, CPEB4, CTH, DLG4, FAM66D, ARID2, NIBAN3, AQP5, F2R, DOK4, ABCC8, BASP1,
AQP11, CPLANE1, EFNA4, CMTR2, SNHG28, ABITRAM, ASXL2, AXDND1, EIF1B, EDC3, AGL, APH1B, DCUN1D1, FAM76A, CARD11, BRD9, DDX46, CYP4V2, CBLN1, RETREG3, FADS2, DEMA1, FANCE, ANAPC15, MEIOC,
CABYR, MCUB, AKAP11, CEP250, HDHD5-AS1, EEF2KMT, ACVR1C, ECD, CETN3, CYP39A1, C8orf48, ESRP1, ANKRD26P1, DOCK5, DICER1, EFNB2, DR1, CBY1, DPYSL2, CEP192, COX5B, ENY2, CD70, FBN2, BIN2,
C17orf58, CNOT10, DNAJC28, AASDHPPT, CCDC74B, FAM20A, DNAJC9-AS1, CCT8, DIP2A, DRAM2, CKS1B, DNAH8, FAM20B, ATF2, EEIG2, COA6, COBL, CTSZ, ACTR3, CD109, COPG2, EPN1, CDS1, DTYMK, COMMD3-BMI1,
ARHGEF37, CDC20B, FAM81A, CDK9, EXD2, ANTKMT, EHMT1, CDK5R2, CDKN2AIP, AMIGO1, CEP76, CHCHD2, FAM156A, ATP8A1, CDA, DIS3L2, CPNE6, CC2D2A, ATAD2B, ATP6V0A1, CDK5R1, DNAJA3, AKR7A2, COMMD7, COX7A2L,
CDK11A, EIF3D, ARNT, CHST15, ETV6, ATOH1, CBLL1, PABIR3, DCAF12L2, ARRDC3, CLOCK, EHD4, CLTB, AGBL2, APOM, ENKD1, ANAPC11, ANKRD49, ERMARD, CCDC85C, ARHGAP10, APLN, PABIR1, EARS2, ATP5F1A,
AK9, COQ10B, CTF1, FAM161A, DNAJC3, RNF32-DT, BMPR2, ANKRD2, ADGB, ATP6V1C2, C10orf53, CH25H, ADAMTS16, BRIX1, ESD, EMC8, BTBD9, ARL6IP6, BYSL, BTBD3, ANKRD13A, CNIH1, APLP2, CT62, ADAM23,
CEBPZ, C10orf88, CLASRP, DISP1, EEF1DP3, BBIP1, ACTN2, CAMLG, ARSA, NICOL1, DNAJC25, AGO3, ATG3, B3GALT6, CFAP100, AUTS2, C1D, ANKHD1, AARS2, BANP, ELOVL2, DCUN1D2, BRCC3, BMP2K, DENND4A,
APCDD1, CDC42BPA, CCDC34, FAM89A, AURKB, CELSR1, EBI3, CEP55, CLN8, DDX5, CCDC93, C22orf23, EIF2S3, CBFA2T2, DEPDC1, ANKH, TLCD3A, ANKS3, CDPF1, ATXN7L2, DDX59, CLP1, ACTR5, CEP63, DNAJC19,
ABCB7, ARFRP1, COG7, ATXN1L, ELMOD2, CREG2, DXO, CAMK2N2, AIP, EDEM3, CCDC107, COMMD3, ARMC3, B3GALT5-AS1, CTU1, EBPL, BORCS7-ASMT, CCDC124, COPS4, DNAJB9, C15orf40, APIP, CNOT2, FAM174C, CHD8,
ABCC4, VPS26C, FANCD2, CLDN6, DLX6, DHX34, DLGAP5, BANK1, CHRNA5, BAALC, CAPN10, BRWD1, ABCD3, ABHD10, ERN1, EPHB3, CRTC3, ALDH1L1, BARD1, ELOVL4, ADPRH, CROT, FAM86EP, ADAMTS3, BHMT,
C12orf60, CASP8AP2, CDK5RAP3, CDC25C, FBXL20, C1QTNF2, CORO2A, CARS2, ENAH, CCNI2, CDH23, CFAP20, EMG1, AMH, FAN1, BNIP2, ARSI, ARPC5, CLCN6, DGKQ, ATG2B, DHODH, CSTPP1, BPIFB2, CERS6,
CEP83, DMRTA2, ARID4B, AMOT, FAU, CDC27, C1orf122, ASPG, DRG1, CNTNAP2, CKAP2, TASOR, DDX18, CCDC112, ARHGAP17, AP5Z1, PAXX, CHERP, CALHM3, DHRS12, ARMC5, ATE1, BPHL, EZH2, ANKZF1,
ACSS3, CFLAR, FAM184B, APPL1, CHN1, BRCA2, ASAP3, CHAF1B, ACADSB, EFNA2, YJU2B, EDF1, CD47, CD320, ATP5MG, ACP6, COMMD9, CASQ1, RIPOR2, CELSR3, FBXO16, DPP3, CA12, DRD4, EIF2AK4,
CDIN1, CMC4, CCDC88C, CTNNBL1, EBF3, ANPEP, SLF1, CDX1, APAF1, DDX20, CLASP2, DAPK3, ANO3, ADGRL1, EIF3E, CDH24, ARRDC4, CA8, BRAF, BMAL1, LRATD1, ENO4, BBS12, CYB561A3, COPE,
CAGE1, ACP1, AMDHD1, CTSH, CHEK2P2, ATP6AP1, FBXO30, CACNA2D3, C16orf86, CENPL, EFR3B, AGPS, CDH18, CAMKMT, ADM, EEA1, ARSK, ARL14EP, ARRB2, BLOC1S5, CYB5B, BNIP3, FARSB, CDK11B, ABL2,
DAW1, ATG4D, CLYBL, BAIAP2L2, ARHGEF16, CFDP1, COX4I1, C1orf21, ADAT1, C3orf80, ANKS6, DPYS, APEX2, ATP1A3, A1BG, CCDC51, CYB5D1, DERA, ESF1, CDKL2, ACVR2B, COQ8A, CDC37L1, CTNND2, DHRSX,
CFL1P1, CYYR1, FAM221B, CD9, DNAH7, ACLY, FBLIM1, CFAP58, FAM217B, NAXE, COX16, DARS2, C17orf100, SMIM29, DENND2C, C16orf46, FBXL13, CCDC87, DBNDD1, C4orf33, ATRIP, ATP10D, C6orf89, DDX10, DCAF10,
CLUHP3, BLVRA, EXOC3-AS1, BBS4, TMEM266, C1orf220, ATF7IP, CFAP36, BTAF1, CDKN2B-AS1, C11ORF48, C7orf25, DCAF11, DNAI7, DDIT4L, TEPSIN, COMMD1, DDX31, CLXN, ANAPC4, AP3M2, DMAC2L, CLDN23, DDN, DOK5,
DDX50, CDC42EP5, CENPBD1P, AP1S3, CAMTA2, CBR4, ADCY4, EFHC2, ARHGAP22, AMZ2, ARHGEF39, BMP8B, EID1, ATP8A2, CAAP1, CHIC1, ANKRD46, DEGS2, C12orf56, FAM135B, C2CD3, COX11, ARHGEF18, ADRB1, SPMIP5,
ARHGAP33, CEP112, COL2A1, CTTNBP2NL, CLPTM1L, COCH, CCM2, DPYSL5, DOCK2, CPSF7, GON7, DHFR2, DLL3, EIF2B2, CNPY4, FBXO11, CYP51A1, DMXL2, CXCL16, ENTPD5, BTBD1, CHFR, BCAM, E2F7, DNAJC25-GNG10,
FBXO10, AP3S2, FAM241A, CD58, COL4A2, C5orf15, CCDC66, AGPAT4, FAF2, CAND2, FAM91A1, ERBB2, AMPH, COL14A1, ARFIP1, ANKEF1, ALDH3B1, CEP295, ADAMTSL3, CYTH3, EXOSC1, VCF1, EYA3, CFAP210, DEPDC1B,
EIF3J, FASTKD3, BCAS2, CRISPLD2, CIDECP1, DYDC2, ACTR3B, DAB2IP, ANKRD23, LY6S-AS1, ERICH3, CAMTA1, ABHD18, RIMOC1, AP4E1, DNAH9, C1orf174, BUB1, BEX2, ERCC2, CIB2, C12orf42, CYB5R5, INKA2, ARHGAP12,
CCDC59, FAM131B, DPY19L2P2, CIAO1, CRELD2, ANKRD9, ADCY3, ARHGEF12, EPHX3, DNAAF8, ANKRD34A, CC2D2B, ASNS, CXCL5, DENND5B, CCDC169-SOHLH2, CDADC1, ACOT8, CKLF, CRYAA, EIF1AD, COMMD4, EFCAB10, BAZ1B, CACNB2,
SIRAL1, ASXL1, DCAF8, DYNLRB2, CCDC57, ADGRL4, CEP104, WASHC2C, ACVR1, TOGARAM1, CEP41, CDC20, ARHGEF40, SAMTOR, CACFD1, FBXL6, AKT1S1, FBXO3, DNPH1, EIF3H, IRX2-DT, BATF3, CLUL1, ATAD3A, ECEL1P2,
APOBEC3B, ARMH4, CWH43, C3orf38, ANKRD12, EMP2, DIPK1A, CHCHD5, ABRAXAS1, DDX12P, TMEM132E-DT

Gene set: H3K4me3_H1 Derived Mesenchymal Stem Cells
